Organism: Xenopus tropicalis
Source: Gene Ontology annotations
Aspect: molecular function
Evidence codes: IBA biological aspect of ancestor

Genes annotated directly: enables, IBA (7):
cd4, LOC105948244, LOC108645255, mhc2-daa, mhc2-dab, mhc2-dcb, mhc2-dma

GO term: MHC class II protein complex binding
Binding to a class II major histocompatibility complex.
Identifier: GO:0023026
Parent terms: is a MHC protein complex binding
